Organism: Escherichia coli K-12
Source: Gene Ontology annotations
Aspect: molecular function
Evidence codes: IDA direct assay; NAS non-traceable author statement

Genes annotated directly (2):
- gatA (galactitol-specific PTS enzyme IIA component): enables, IDA PMID:8955298
- gatB (galactitol-specific PTS enzyme IIB component): enables, IDA PMID:8955298

Complexes and other annotated entities (1):
- Galactitol-specific enzyme II complex: enables, NAS PMID:1100608

GO term: protein-phosphocysteine-galactitol-phosphotransferase system transporter activity
Catalysis of the PEP-dependent, phosphoryl transfer-driven transport of substances across a membrane. The transport happens by catalysis of the reaction: protein S-phosphocysteine + galactitol(out) = protein cysteine + galactitol-6-phosphate(in).
Identifier: GO:0090584
Parent terms: is a protein-phosphocysteine-sugar phosphotransferase activity
